Organism: Homo sapiens
Source: miEAA, GO Annotations indirect mature

microRNAs (7):
- hsa-miR-16-5p
- hsa-miR-155-5p
- hsa-miR-26b-5p
- hsa-miR-183-5p
- hsa-miR-615-3p
- hsa-miR-23a-3p
- hsa-miR-17-5p

microRNA set: asparagine synthase (glutamine-hydrolyzing) activity (GO:0004066)
